PD119628
Homo sapiens, Probes & Drugs

Targets (25):
- AMPC: biochemical pActivity 4.2
- TUBB2A (tubulin beta 2A class IIa): biochemical pActivity 5.14
- HPGD (15-hydroxyprostaglandin dehydrogenase): biochemical pActivity 4.7
- CTSL (cathepsin L): biochemical pActivity 5.58
- TUBB8 (tubulin beta 8 class VIII): biochemical pActivity 5.14
- TUBB3 (tubulin beta 3 class III): biochemical pActivity 5.14
- TUBB (tubulin beta class I): biochemical pActivity 5.14
- KDM4E (lysine demethylase 4E): biochemical pActivity 4.6
- TUBA3E (tubulin alpha 3e): biochemical pActivity 5.14
- TUBA4A (tubulin alpha 4a): biochemical pActivity 5.14
- RORC (RAR related orphan receptor C): biochemical pActivity 4.78
- LMNA (lamin A/C): biochemical pActivity 5.5
- TUBA1B (tubulin alpha 1b): biochemical pActivity 5.14
- NPSR1 (neuropeptide S receptor 1): biochemical pActivity 4.6
- TUBB4B (tubulin beta 4B class IVb): biochemical pActivity 5.14
- HSD17B10 (hydroxysteroid 17-beta dehydrogenase 10): biochemical pActivity 4.8
- TUBA3C (tubulin alpha 3c): biochemical pActivity 5.14
- TUBA1C (tubulin alpha 1c): biochemical pActivity 5.14
- TP53 (tumor protein p53): biochemical pActivity 4.6
- TUBB2B (tubulin beta 2B class IIb): biochemical pActivity 5.14
- TUBB1 (tubulin beta 1 class VI): biochemical pActivity 5.14
- TUBB6 (tubulin beta 6 class V): biochemical pActivity 5.14
- TUBB4A (tubulin beta 4A class IVa): biochemical pActivity 5.14
- CTSV (cathepsin V): biochemical pActivity 5.33
- TUBA1A (tubulin alpha 1a): biochemical pActivity 5.14
